# phospholipid-translocating ATPase activity (GO:0004012)

Organism: Caenorhabditis elegans
Source: WormEnrichr library GO Molecular Function 2018
Set type: genes annotated to a Gene Ontology molecular function

Genes (9):
tat-3 W03G11.2 tat-6 tat-4 cdc-50.B tat-5 tat-2 tat-1 chat-1
